# kinase activity

Organism: Macaca mulatta
Source: Gene Ontology annotations
Aspect: molecular function
Evidence codes: IBA biological aspect of ancestor; IEA electronic annotation; ISS sequence or structural similarity

Catalysis of the transfer of a phosphate group, usually from ATP, to a substrate molecule.

Genes annotated directly (3):
- CCL3 (chemokine (C-C motif) ligand 3): enables, ISS
- FN3KRP (fructosamine 3 kinase related protein): enables, IBA
- PSTK (phosphoseryl-tRNA kinase): enables, IBA

Genes annotated directly: enables, IEA (519):
A0A5F8A3Q1 A0A5F8A759 AAK1 ABL1 ABL2 ACAD10 ACVR1 ACVR1B ACVR1C ACVR2A ACVR2B ACVRL1 ADCY4 ADK ADPGK AGK AKT1 AKT2 AKT3 ALDH18A1 ALK ARAF ATM ATP2C1 ATR
AURKA AURKB AURKC AXL BCKDK BMP2K BMPR1A BMPR1B BMX BRAF BRSK1 BRSK2 BTK BUB1 CAMK1 CAMK1D CAMK1G CAMK2A CAMK2B CAMK2D CAMK2G CAMK4 CAMKK1 CAMKK2 CASK
CCND1 CCNE1 CCNH CDC42BPA CDC42BPB CDC42BPG CDC7 CDK1 CDK10 CDK11 CDK12 CDK13 CDK14 CDK15 CDK16 CDK17 CDK18 CDK19 CDK2 CDK20 CDK3 CDK4 CDK5 CDK6 CDK7
CDK8 CDK9 CDKL1 CDKL2 CDKL3 CDKL5 CERK CERKL CHEK2 CHUK CILK1 CIT CKB CKM CKMT2 CLK1 CLK2 CLK3 CLK4 COASY COQ8A CSF1R CSK CSNK1A1 CSNK1A1L
CSNK1D CSNK1E CSNK1G1 CSNK1G2 CSNK1G3 CSNK2A1 CSNK2A2 DAPK1 DAPK2 DAPK3 DCAKD DCLK1 DCLK2 DCLK3 DDR1 DDR2 DGKA DGKB DGKD DGKE DGKG DGKH DGKI DGKK DGKQ
DGKZ DLG1 DLG2 DLG3 DLG4 DLG5 DMPK DSTYK DYRK1A DYRK1B DYRK2 DYRK3 DYRK4 EGFR EIF2AK1 EIF2AK2 EIF2AK3 EIF2AK4 EPHA1 EPHA2 EPHA3 EPHA4 EPHA5 EPHA6 EPHA7
EPHA8 EPHB1 EPHB2 EPHB3 EPHB4 ERBB2 ERBB4 ERF ERN1 ERN2 EVI5L F7B371 FCSK FER FES FGFR1 FGFR2 FGFR3 FGGY FGR FLT1 FLT3 FLT4 FRK FYN
GAK GALK1 GALK2 GK GK2 GK5 GRK1 GRK2 GRK3 GRK6 GRK7 GSK3A GSK3B GUK1 HCK HIPK1 HIPK2 HIPK3 HIPK4 HOGA1 HTT HUNK IDNK IGF1R IKBKB
INSR INSRR IP6K1 IP6K2 IP6K3 IPMK IRAK1 IRAK4 ITK ITPKA ITPKB ITPKC JAK1 JAK2 JAK3 KALRN KDR KIT KSR1 KSR2 LATS1 LATS2 LCK LMTK1 LMTK2
LMTK3 LOC106992273 LOC114669853 LOC114669858 LOC114675624 LOC705001 LRGUK LRRK2 LTK LYN MAGI1 MAGI2 MAGI3 MAK MAP2K1 MAP2K2 MAP2K3 MAP2K4 MAP2K5 MAP2K6 MAP2K7 MAP3K1 MAP3K10 MAP3K11 MAP3K12
MAP3K13 MAP3K14 MAP3K15 MAP3K19 MAP3K20 MAP3K21 MAP3K4 MAP3K5 MAP3K6 MAP3K7 MAP3K8 MAP3K9 MAP4K4 MAPK1 MAPK10 MAPK15 MAPK3 MAPK4 MAPK6 MAPK7 MAPK8 MAPK9 MAPKAPK2 MAPKAPK3 MAPKAPK5
MARK1 MARK2 MARK3 MARK4 MAST1 MAST2 MAST3 MAST4 MASTL MATK MELK MERTK MET MINK1 MKNK1 MKNK2 MOK MOS MPP1 MPP2 MPP3 MPP4 MPP7 MST1R MTOR
MUSK MVK MYLK MYLK2 MYLK3 MYLK4 MYO3B NEK1 NEK10 NEK11 NEK2 NEK3 NEK4 NEK5 NEK6 NEK7 NEK8 NEK9 NIM1K NLK NRK NTRK1 NTRK2 NTRK3 NUAK1
NUAK2 OBSCN PAK1 PAK2 PAK3 PALS1 PALS2 PASK PBK PDGFRA PDGFRB PDIK1L PDK1 PDK2 PDK3 PDK4 PDPK1 PEAK1 PHKG1 PHKG2 PI4K2A PI4K2B PI4KA PI4KB PIK3C2A
PIK3C2B PIK3C2G PIK3C3 PIK3CA PIK3CB PIK3CD PIK3CG PIK3R4 PIKFYVE PIM1 PIM2 PIM3 PINK1 PIP4K2A PIP4K2B PIP4K2C PIP5K1A PIP5K1B PIP5K1C PIP5KL1 PKMYT1 PKN1 PKN2 PKN3 PLK1
PLK2 PLK3 PLK4 PLK5 PNCK PRAG1 PRKAA1 PRKAA2 PRKACA PRKACB PRKACG PRKCA PRKCB PRKCD PRKCE PRKCG PRKCH PRKCI PRKCQ PRKCZ PRKD1 PRKD2 PRKD3 PRKDC PRKG1
PRKG2 PRKX PRP4K PSKH1 PTK2 PTK2B PTK6 PTK7 RAF1 RBKS RET RIPK1 RIPK2 RIPK3 RIPK4 ROCK1 ROCK2 ROR1 ROR2 ROS1 RPS6KA1 RPS6KA2 RPS6KA3 RPS6KA4 RPS6KA5
RPS6KA6 RPS6KB1 RPS6KB2 RSKR RYK SBK1 SBK2 SBK3 SGK1 SGK2 SGK3 SHPK SIK1 SIK2 SIK3 SLK SMG1 SNRK SPEG SPHK1 SPHK2 SRC SRMS SRPK1 SRPK2
SRPK3 STK10 STK11 STK16 STK17A STK17B STK32A STK32B STK32C STK33 STK35 STK36 STK38 STK38L STK39 STK40 STT3A STYK1 SYK TAF1 TAOK1 TAOK2 TAOK3 TEC TEK
TESK1 TESK2 TGFBR1 TGFBR2 TIE1 TJP1 TJP2 TJP3 TKFC TLK1 TLK2 TNIK TNK1 TNK2 TP53RK TRIO TRPM7 TRRAP TSSK2 TSSK6 TTC12 TTK TTN TYK2 TYRO3
UCK1 UCK2 UCKL1 ULK1 ULK2 ULK3 VPS35 VRK1 VRK2 WEE1 WEE2 WNK1 WNK2 WNK3 WNK4 XYLB YES1 ZAP70 ZNF346

Further genes annotated to more specific terms (199):
A0A1D5RI02, A0A5F7ZRZ2, A0A5F8A4Z4, ABR, AK1, AK2, AK3, AK4, AK5, AK6, AK7, AK8, AK9, ALPK1, ALPK2, ALPK3, AMHR2, AVP, BAZ1B, BCR, BLK, BMPR2, BRD2, BUB1B, CAMKV,
CCL5, CCL8, CCND3, CCNK, CHKA, CHKB, CIITA, CLP1, CMPK1, CMPK2, COQ8B, CPNE3, DCAF1, DCK, DECR2, DGUOK, DIPK1C, DOLK, DTYMK, EEF2K, EFEMP1, EMILIN1, EPHA10, EPHB6, ERBB3,
ETNK1, ETNK2, F7GWL3, FAM20C, FASTK, FGFRL1, FJX1, FN3K, FPGT, GCK, GLYCTK, GNE, GRK5, GUCY2C, GUCY2D, GUCY2F, HASPIN, HJV, HK1, HK2, HK3, HKDC1, HYKK, IKBKE, ILK,
IPPK, IRAK3, ITPK1, KHK, LIMK1, LIMK2, LOC100427419, LOC704249, LRRK1, MAP3K2, MAP3K3, MAP4K1, MAP4K2, MAP4K3, MAP4K5, MAPK11, MAPK12, MAPK13, MAPK14, MAPKAP1, MLKL, MLST8, MMD, MMD2, MYO3A,
N4BP2, NADK, NADK2, NAGK, NME1, NME2, NME3, NME4, NME5, NME6, NME7, NME9, NMRK1, NMRK2, NOL9, NPR1, NPR2, NRBP1, NRBP2, NRP1, NRP2, NT5C2, OXSR1, PAK4, PAK5,
PAK6, PANK1, PANK2, PANK3, PANK4, PAPSS1, PAPSS2, PCK1, PCK2, PDGFRL, PDXK, PEAK3, PFKFB1, PFKFB2, PFKFB3, PFKFB4, PFKL, PFKM, PFKP, PGK1, PGK2, PGM2L1, PHKA1, PHKA2, PIK3R6,
PKDCC, PMVK, PNKP, POMK, PPIP5K1, PPIP5K2, PRKAB2, PRKAG3, PSKH2, RASSF2, RFK, RICTOR, RIOK1, RIOK2, RIOK3, RPS6KC1, RPS6KL1, RPTOR, SCYL3, SEPHS1, SOSTDC1, SPEGNB, STK24, STK25, STK26,
STK3, STK31, STK4, STKLD1, TBK1, TEX14, TGFBR3, TGFBR3L, TK1, TK2, TNNI3K, TOP1, TRIM24, TRIM28, TRPM6, TSSK3, TSSK4, TTBK1, TTBK2, TWF1, UHMK1, UPRT, VRK3, ZNF592

Identifier: GO:0016301
Synonyms: phosphokinase activity
Parent terms: is a transferase activity, transferring phosphorus-containing groups
Child terms with annotated genes: lipid kinase activity (39); NAD+ kinase activity (2); adenylylsulfate kinase activity (2); choline kinase activity (2); creatine kinase activity (4); dephospho-CoA kinase activity (2); dolichol kinase activity (1); ethanolamine kinase activity (4); glycerol kinase activity (4); glycerone kinase activity (1); mevalonate kinase activity (1); pantothenate kinase activity (4); phosphoglycerate kinase activity (3); phosphomevalonate kinase activity (1); protein kinase activity (556); selenide, water dikinase activity (1); pyridoxal kinase activity (1); riboflavin kinase activity (1); glycerate kinase activity (1); carbohydrate kinase activity (22); amino acid kinase activity (2); nucleobase-containing compound kinase activity (39); ADP-specific glucokinase activity (1); L-seryl-tRNA(Sec) kinase activity (1); gluconokinase activity (1); acylglycerol kinase activity (2); alkylglycerol kinase activity (3); farnesyl diphosphate kinase activity (2); glucose-1,6-bisphosphate synthase activity (1); fucokinase activity (1); ribosylnicotinamide kinase activity (3); sedoheptulokinase activity (1); triokinase activity (1); nicotinate riboside kinase activity (3); protein-fructosamine 3-kinase activity (1); muramyl dipeptide kinase activity (1); inositol phosphate kinase activity (11)
